NONHSAG024741
Homo sapiens, miEAA, NPInter mature

microRNAs (6):
- hsa-miR-196b-3p
- hsa-miR-18a-3p
- hsa-miR-876-5p
- hsa-miR-4735-5p
- hsa-miR-3167
- hsa-miR-18b-5p
